tricoumaroylspermidine meta-hydroxylase activity
Arabidopsis thaliana, Gene Ontology annotations

Catalysis of the reaction: tricoumaroyl spermidine + NADPH + O2 = dicoumaroyl monocaffeoyl spermidine + NADP+ + H2O.

Identifier: GO:0072547
Synonyms: tricoumaroyl spermidine meta-hydroxylase activity
Parent terms: is a tri-(coumaroyl or caffeoyl) spermidine meta-hydroxylase activity
Aspect: molecular function
Evidence codes: IBA biological aspect of ancestor; IDA direct assay

Genes annotated directly (2):
- CYP98A8 (cytochrome P450, family 98, subfamily A, polypeptide 8): enables, IDA PMID:19779199
- CYP98A9 (cytochrome P450, family 98, subfamily A, polypeptide 9): enables, IDA PMID:19779199; IBA
